Organism: Macaca mulatta
Source: Gene Ontology annotations
Aspect: biological process
Evidence codes: IEA electronic annotation; ISS sequence or structural similarity

Genes annotated directly (2):
- SLIT2 (slit guidance ligand 2): involved in, IEA
- SOX9 (SRY-box transcription factor 9): involved in, IEA; ISS

GO term: cellular response to heparin
Any process that results in a change in state or activity of a cell (in terms of movement, secretion, enzyme production, gene expression, etc.) as a result of a heparin stimulus.
Identifier: GO:0071504
Parent terms: is a response to heparin; is a cellular response to nitrogen compound; is a cellular response to oxygen-containing compound
